mir-146
Gallus gallus, miEAA, miRBase Family precursor

microRNAs (3):
- gga-mir-146a
- gga-mir-146c
- gga-mir-146b
